OR52N4 (Homo sapiens): relations recorded in curated interaction databases

OR52N4 interacts with RBP1 (BioGRID) [PMID 33961781]; SHARPIN (BioGRID) [PMID 33961781]; TBC1D21 (BioGRID) [PMID 33961781].